Mengo virus: curated Gene Ontology annotations
Source: UniProt-GOA
Evidence codes: EXP inferred from experiment; IDA direct assay; ISS sequence or structural similarity

5'-3' RNA polymerase activity (molecular function, GO:0034062)
- P12296 (Genome polyprotein): enables, EXP PMID:24600002

cysteine-type endopeptidase activity (molecular function, GO:0004197)
- P12296: enables, IDA PMID:8972564; enables, EXP PMID:8972564

T=pseudo3 icosahedral viral capsid (cellular component, GO:0039618)
- P12296: located in, IDA PMID:3026048; located in, IDA PMID:2156078

host cell cytoplasmic vesicle membrane (cellular component, GO:0044162)
- P12296: located in, ISS

viral capsid (cellular component, GO:0019028)
- P12296: located in, IDA PMID:3026048; located in, IDA PMID:2156078

positive stranded viral RNA replication (biological process, GO:0039690)
- P12296: involved in, IDA PMID:24600002

symbiont-mediated activation of host autophagy (biological process, GO:0039520)
- P12296: involved in, ISS

symbiont-mediated suppression of host mRNA export from nucleus (biological process, GO:0039522)
- P12296: involved in, ISS
